Organism: Homo sapiens
Source: miEAA, miRTarBase mature

microRNAs (4):
- hsa-miR-603
- hsa-miR-302c-5p
- hsa-miR-8485
- hsa-miR-552-5p

microRNA set: USP27X
